Organism: Homo sapiens
Source: ChEA3 tissue library, endocrine glands
Content: genes co-expressed with the factor in samples of this tissue

Co-expressed genes (300):
RPSAP49, CHCHD2P11, KCTD21, FAM153A, TIRAP, PPIAL4A, KLHL27, PEX11B, RPS2P4, LGSN, EXOSC3P1, PEBP1P2, RP11-211N8.3, RPL7AP31, SLC25A34, RPS2P46, HSPE1P11, RPS9P1, RPS7P15, OSR2, RPL36AP26, MTCO3P21, PCDHA9, FNDC10, RP11-326E7.1,
EXOSC3, ARL5C, AGBL1, RP1-182O16.1, RPSAP17, GPR26, HMGN2P27, RPL31P7, DCTN3, SENP3-EIF4A1, RP11-477G18.1, EEF1A1P38, AC090804.1, CUL7, RP11-16L9.1, RAD9B, APIP, SLC17A8, SLC22A20P, RP11-209M4.1, ZBTB45, PTTG2, BSCL2, AC008264.4, RP11-972K6.1,
RP4-673D20.3, RPL5P6, ZDHHC4, DEPDC5, SPIN4, CHCHD5, CDC20P1, C2orf80, MTCO2P15, RP11-272G22.2, TRPM6, TUBB7P, RGPD4, VSX1, RPSAP69, DNAH9, PLA2G4D, RP11-409K15.1, RP11-555K12.2, ZNF749, RP11-277B15.1, RPL21P28, CCDC28B, RP11-864G5.1, CTB-159G17.3,
CCDC200, MPST, RPS7P10, RP11-313P13.4, RP11-104D3.2, RP11-597G23.1, RP11-393N4.2, RP11-849H4.2, CHCHD6, BLOC1S4, RP11-820K3.2, THNSL1, CDK4P1, ERP29P1, BANP, DAZAP2P1, CTD-2547L16.3, TUBBP10, ACYP2, CTNNBIP1, RP11-509M23.1, RP11-111F5.5, RP11-570P14.1, RPL21P131, RPL24P2,
CCDC34, RPL29P33, PMS2P5, RP11-196I18.3, RPS2P52, CRYBB2, RHOF, NSUN7, INTS12, RPS2P35, HMGN2P4, SLCO1A2, EEF1A1P42, PCDHB13, IMPG2, TIGD5, GLI4, AKR1D1, CENPN, HOXA7, FUT9, RP11-79P5.3, LRFN1, ONECUT1, RP11-180P8.5,
PLPP5, TRIM65, TMEM132B, NSFL1C, CTD-2192J16.24, CTD-2369P2.12, TST, SYNPO2L, PCDHA5, HSP90AA2P, RMI2, CNGA1, MAML3, TPSB2, NUDT15, MYL5, GPRASP2, OTX1, PSMA7, TRIM6, ST20-MTHFS, GOLGA7B, SPDYA, HMGN2, DFFB,
SPMIP5, EEF1B2P3, TRMT61B, CFAP418, AC243587.1, HMGN2P5, NADK2, MED18, HNRNPCP4, MRPS6, SMG1P7, FAR2P2, PATE4, MRPS26, YBEY, DISC1, IFI35, AC068044.1, FAU, ASPSCR1, PCDH11Y, DPYSL5, DNAH10OS, LRRC74BNL, HDHD3,
COPS7A, TMEM139, ZNF19, RP1-72A23.3, CDC20, CCDC162P, FOXD2, CHKB-CPT1B, UBIAD1, UPK3B, ZC3H12B, NDUFS8, ACTR3C, AARSD1, BCL7A, DDT, GAP43, CTD-2583A14.9, RP11-44F14.1, MTHFS, TNFRSF13C, RP11-253E3.1, CHMP4A, RP11-166B2.1, H2AZ1,
CAVIN3, MRPL50P2, EMC3-AS1, DDX56, NDUFV1, ARNT, CRYZL1, AC009060.2, TP53RK, AC004556.1, SV2C, MIGA2, AC007969.5, APOH, MGAT2, MTND2P12, MCMDC2, KNOP1, USP9YP4, CEP164P1, ATCAY, PLA2G4B, DPF2, ZYG11A, DDTL,
CLNK, TRHDE, ZC3H18, TMEM216, COX8A, SPSB4, NDUFS3, MSI1, NKAP, RFC2, MKRN9P, PDF, IL17RE, COG7, AC098614.2, UFC1, NSUN3, FAM9C, PPIAP22, SEPTIN14, RPUSD2, COMMD8, ZC3H10, HSPA9P1, DLAT,
SMIM26, DNAH2, PRPF31, AC074019.2, ALKBH6, PCBD2, COMMD7, RP11-505K9.4, VPS51, COL2A1, ZNF43, HIGD2A, RP11-497H16.7, LYPD5, CAMK2A, EIF2B3, AC025335.1, GTSE1, PSMC5, MRPL23, HEATR4, RPSAP15, ATG9A, NDUFA11, PRELID2,
MND1, TMEM208, RP11-43F13.1, PTMAP5, RPS18P12, CSPG4P13, UQCRC1, UQCRFS1, TEX101, OVCA2, GAPDHP65, ODAPH, BMS1P1, SIVA1, GOLM2, AC079753.4, ITFG2, PFDN1, PZP2P, APEX2, GPT2, RPL21P33, RP11-6K23.1, FAM234A, CDC20B

Transcription factor: ZNF816 (zinc finger protein 816)
